Set: transcription initiation at RNA polymerase II promoter
Species: Homo sapiens
Database: Harmonizome dataset GO Biological Process Annotations 2025
Link: http://amigo.geneontology.org/amigo/term/GO:0006367
Set type: biological process
Association: gene-biological process associations from curated gene annotations
Measurement: association by literature curation

Genes (124):
TAF11L7 GTF2H2 TAF4 KAT2B TAF9 SIRT7 MED7 ASH2L MED29 TAF11L6 TRMT112 TAF6L EP300 GTF2B MED28 E2F2 MACROH2A1 RBM14-RBM4 TAF11 GTF2E2 TAF11L14 MED11 GTF2E1 TAF6 DPY30
TAF12 ATAD2B MED26 GDNF SPHK2 TAF11L10 BRD7 MED9 TAF11L8 GTF2A1 TAF3 ARID1B ELOA MED16 MED22 MEN1 TAF11L12 MED23 PPARGC1A ELOC TP53 TAF11L2 CDK7 MED18 KAT8
MNAT1 WBP2 POLR2D MED14 TAF1L TAF11L11 MED8 TAF2 CDK9 PAAF1 MED6 TAF7 FAM47E-STBD1 MYOCD ERCC3 TAF10 VPS72 TBP MED21 ESR1 GLYR1 TAF1 TAF4B PRMT3 TAF13
MED31 HEMK2 MED19 ATAD2 GTF2A2 MED30 CCNH MED17 POLR2I CTCFL DR1 SPI1 ARID1A MBD4 WDR5 KMT2A NOC2L SMARCD1 MED4 SMARCA4 MED10 TAF11L3 TAF11L9 MED15 ERCC2
MED20 E2F3 TAF7L GTF2F1 TAF5 MED25 MAZ GTF2F2 SGF29 GTF2H1 RBBP5 KDM1B PHF2 TAF11L4 MED27 SMARCB1 PADI2 TAF8 TAF11L13 KAT7 USP25 MED24 POLR2G ELOB
